Disease: esophagus squamous cell carcinoma
Species: Mus musculus
Database: Rat Genome Database disease ontology annotations
Description: An esophageal carcinoma that derives from epithelial squamous cells located in the esophagus.
Identifier: DOID:3748
Synonyms: esophageal squamous cell carcinoma; oesophagus squamous cell carcinoma; SCC of esophagus; SCC of oesophagus; squamous cell carcinoma of esophagus
Parent terms: is a esophageal carcinoma; is a squamous cell carcinoma; is a Aerodigestive Tract Squamous Cell Carcinoma
Evidence codes: EXP inferred from experiment; IDA direct assay; ISO sequence orthology

Genes annotated directly (191):
- Abcc2: ISO from CTD PMID:21206495
- Adcyap1: ISO from CTD PMID:21517111
- Ajuba (ajuba LIM protein): ISO from CTD PMID:25151357
- Akt1: disease progression, ISO PMID:32642408
- Aldh2: ISO from CTD PMID:16639733
- Anxa1: ISO from CTD PMID:21517111
- Atm: disease progression, ISO PMID:17019709
- Atp1b2: ISO from CTD PMID:25129146
- Axin1: disease progression, ISO PMID:12771989
- Azgp1 (alpha-2-glycoprotein 1, zinc): disease progression, ISO PMID:28053542
- Azin1: ISO PMID:24302582
- B2m (beta-2 microglobulin): ISO from CTD PMID:21517111
- Blvrb: ISO from CTD PMID:21517111
- Bmi1: ISO PMID:21165554
- Bmp6: ISO PMID:22364398
- Brca1: ISO PMID:23749772
- Brca2: ISO PMID:21279724
- Bst2: disease progression, ISO PMID:26832883
- Bub1b: ISO from CTD PMID:18691855
- Ca1: ISO from CTD PMID:21517111
- Ca12: severity, ISO PMID:26316888
- Ca2: ISO from CTD PMID:21517111
- Calr: ISO from CTD PMID:21517111 | ameliorates, ISO PMID:19684620; ISO PMID:23814025
- Capza1: ISO from CTD PMID:21517111
- Casp8: exacerbates, ISO PMID:31885720
- Cbx8 (chromobox 8): severity, ISO PMID:25197352
- Cchcr1: ISO from CTD PMID:29379198
- Ccnd1: ISO from CTD PMID:25151357
- Cdkn1a: ISO from CTD PMID:15375580
- Cdkn2a: ISO from CTD PMID:25151357
- Cdkn2b: ISO PMID:23361049
- Cfl1: ISO from CTD PMID:21517111
- Chrna5: ISO PMID:27610024 | susceptibility, ISO PMID:23844051
- Chrna7: ISO PMID:27610024 | disease progression, ISO PMID:33603170 | exacerbates, ISO PMID:33603170
- Chrnb4 (cholinergic receptor, nicotinic, beta polypeptide 4): ISO PMID:27610024
- Clic1 (chloride intracellular channel 1): ISO from CTD PMID:21517111
- Clptm1l: ISO PMID:25480402 | susceptibility, ISO PMID:25007268; ISO PMID:26716642
- Col14a1: disease progression, ISO PMID:25050929
- Crabp1: ISO from CTD PMID:17438526
- Crebbp: ISO from CTD PMID:25151357
- Csf1r: ISO PMID:32038997
- Cstb (cystatin B): ISO from CTD PMID:21517111
- Cxcl15: severity, ISO PMID:31423201
- Cxcr4: disease progression, ISO PMID:17171785
- Cyp1a1: ISO PMID:11860825
- Cyp1b1: ISO PMID:18618592
- Cyp24a1: susceptibility, ISO PMID:28362172
- Cyp26b1: ISO from CTD PMID:29379198
- Cyp2a5 (cytochrome P450, family 2, subfamily a, polypeptide 5): ISO from CTD PMID:11241319
- Dab2ip: severity, ISO PMID:30464518
- Dcc: ISO from OMIM; ISO PMID:8187090
- Dido1: ISO from CTD PMID:30431698
- Dnmt3b: disease progression, ISO PMID:22213175
- Dpp4: ISO PMID:24789592
- Efnb2: ameliorates, ISO PMID:29190834 | exacerbates, ISO PMID:31885720 | severity, ISO PMID:17611172
- Egfr (epidermal growth factor receptor): ISO from CTD PMID:21947696 | severity, ISO PMID:10385363
- Ehmt1: ISO PMID:24805087 | disease progression, ISO PMID:24649311
- Ehmt2: disease progression, ISO PMID:24805087
- Ep300: ISO from CTD PMID:17965222
- Epb41l3: disease progression, ISO PMID:25050929
- Ephb4: exacerbates, ISO PMID:31885720
- Erbb4 (erb-b2 receptor tyrosine kinase 4): disease progression, ISO PMID:18000820 | susceptibility, ISO PMID:24916311
- Ercc1: treatment, ISO PMID:23263828
- Ezh2: disease progression, ISO PMID:21165554; ISO PMID:25613619
- Fanca (Fanconi anemia, complementation group A): ISO PMID:21279724
- Fap: ISO PMID:24789592
- Fasn (fatty acid synthase): ISO from CTD PMID:29379198
- Fat1 (FAT atypical cadherin 1): ISO PMID:24590895; ISO from CTD PMID:25151357; ISO PMID:29365412
- Fat2: ISO from CTD PMID:25151357
- Fat3: ISO from CTD PMID:25151357
- Fat4: ISO from CTD PMID:25151357
- Fbxw7: ISO from CTD PMID:25151357
- Fes: exacerbates, ISO PMID:24936140
- Fgfr4: treatment, ISO PMID:25989802
- Fkbp1a: ISO from CTD PMID:21517111
- Foxa1: onset, ISO PMID:27050876; ISO PMID:29788741
- Fubp1: ISO PMID:32481602 | exacerbates, ISO PMID:26490982
- Gdi2: ISO from CTD PMID:21517111
- Glo1: ISO from CTD PMID:21517111
- Gpx3: disease progression, ISO PMID:25050929; ISO PMID:30018730
- Grb7: exacerbates, ISO PMID:10797316
- Gstm1: ISO PMID:11860825; ISO PMID:25432134
- Gsto1: ISO from CTD PMID:21517111
- Gstp1: ISO PMID:17916905
- Gstt1: ISO from CTD PMID:17173682; ISO PMID:17916905; ISO PMID:25432134
- H19: ISO from CTD PMID:32739445
- Hif1a: ISO from CTD PMID:17201171
- Hmgb1: ISO from CTD PMID:21517111
- Hmgn5: ISO from CTD PMID:28914995
- Hoxb7: severity, ISO PMID:26076456
- Hspa5: ISO from CTD PMID:21517111
- Htra1: ameliorates, ISO PMID:23079781 | exacerbates, ISO PMID:23079781
- Idh2: severity, ISO PMID:32367071
- Jak2: severity, ISO PMID:32158193
- Junb: ISO PMID:19758438 | exacerbates, ISO PMID:30227324
- Kat2b: ISO PMID:19525977
- Kdm4c: severity, ISO PMID:24224128 | susceptibility, ISO PMID:15805246
- Kdm5b (lysine demethylase 5B): severity, ISO PMID:22534467
- Kdm6a: ISO from CTD PMID:25151357; ISO PMID:25151357; ISO PMID:31804468 | ameliorates, ISO PMID:29351209
- Kmt2c: ISO from CTD PMID:25151357; ISO PMID:25151357
- Kmt2d (lysine (K)-specific methyltransferase 2D): ISO from CTD PMID:25151357; ISO PMID:25151357; ISO PMID:29532228
- Krt13: ISO from CTD PMID:21517111
- Krt14: ISO from CTD PMID:16543248
- Krt16: ISO PMID:8950218
- Krt17: ISO from CTD PMID:21517111
- Krt19 (keratin 19): ISO from CTD PMID:21517111
- Krt7: disease progression, ISO PMID:29788741
- Loxl2: ISO from CTD PMID:24716982
- Lta (lymphotoxin A): ISO from CTD PMID:29379198
- Lzts1: ISO from OMIM; ISO from ClinVar PMID:25741868
- Mad2l1 (MAD2 mitotic arrest deficient-like 1): ISO from CTD PMID:18691855
- Malat1: ISO from CTD PMID:25538231
- Map3k1: sexual dimorphism, ISO PMID:32753933
- Mbd4: susceptibility, ISO PMID:15205355; ISO PMID:25162968
- Mgmt: ISO from CTD PMID:25520135 | disease progression, ISO PMID:21674174
- Mir10a: ISO PMID:32997362
- Mir127: ISO PMID:27645894
- Mir193a: exacerbates, ISO PMID:27203740
- Mir217: ISO from CTD PMID:25538231
- Mir31: ameliorates, ISO PMID:21658006; ISO PMID:32123074
- Mir423: ISO from CTD PMID:24205249
- Mir432: ISO PMID:28760781
- Mir494: ISO PMID:25480402
- Mlh1: disease progression, ISO PMID:21674174
- Mmp14: ISO PMID:24789592
- Mmp2: ISO PMID:24789592
- Mmp9: ISO PMID:24789592
- Msh2: ISO PMID:22265839; ISO PMID:24366688 | disease progression, ISO PMID:21674174
- Msx3 (msh homeobox 3): ISO from CTD PMID:30431698
- Mt1: EXP from CTD PMID:16543248
- Nfe2l2 (nuclear factor, erythroid derived 2, like 2): ISO from CTD PMID:25151357
- Notch1: ISO from CTD PMID:25151357
- Notch2: ISO from CTD PMID:25151357
- Notch3: ISO from CTD PMID:25151357
- Ogg1 (8-oxoguanine DNA-glycosylase 1): ISO from CTD PMID:38467300
- Pagr1a: ISO PMID:33833989
- Pbx3: ISO PMID:32449803
- Pfn1 (profilin 1): ISO from CTD PMID:21517111
- Plce1: ISO from CTD PMID:20729852
- Prdx1 (peroxiredoxin 1): ISO from CTD PMID:21517111
- Psmb9: disease progression, ISO PMID:19492245
- Psme1: ISO from CTD PMID:21517111
- Psme2: ISO from CTD PMID:21517111
- Ptch1: disease progression, ISO PMID:16475698
- Ptgs2: ISO from CTD PMID:15756444
- Ptprt: susceptibility, ISO PMID:25967969
- Rb1: ISO from CTD PMID:25151357
- Rictor: ISO PMID:30119206 | disease progression, ISO PMID:32642408 | severity, ISO PMID:28132115
- Rnf6: ISO from ClinVar; ISO from OMIM
- Runx1: ISO PMID:30666517
- Runx2: ISO PMID:18500170
- Runx3: disease progression, ISO PMID:18500170
- Sall4: ISO from CTD PMID:30431698
- Serpinb3d: ISO from CTD PMID:21517111
- Setd5: disease progression, ISO PMID:31981592
- Sfn: ISO from CTD PMID:21517111
- Slc16a10: ISO PMID:33609949
- Slc1a5 (solute carrier family 1 (neutral amino acid transporter), member 5): ISO PMID:33609949 | disease progression, ISO PMID:26936531
- Slc39a6: ISO from CTD PMID:23644492
- Slc52a3: ISO from CTD PMID:20729853
- Slc7a5: ISO PMID:33609949 | disease progression, ISO PMID:26936531; ISO PMID:31726270
- Socs1 (suppressor of cytokine signaling 1): ISO PMID:31728180 | severity, ISO PMID:21385099 | treatment, IDA PMID:28233302
- Sod2: ISO from CTD PMID:18167182
- Sox2: ISO from CTD PMID:19801978
- Spen: ISO PMID:33363385
- Stim1: exacerbates, ISO PMID:31843504
- Sting1: ISO from CTD PMID:25129146
- Sult1a1: ISO PMID:12455060
- Tagln: ISO from CTD PMID:21517111
- Tap1: ISO PMID:19492245
- Tap2: ISO PMID:19492245
- Tcn2: ISO from CTD PMID:29379198
- Tert: ISO PMID:15112252 | susceptibility, ISO PMID:26716642
- Tet2: ISO PMID:26093090; ISO PMID:27050164 | severity, ISO PMID:26873401
- Tet3 (tet methylcytosine dioxygenase 3): ISO PMID:27050164
- Tgfbr2: ISO from OMIM
- Tnfaip3: severity, ISO PMID:28197630
- Tnfaip8: ISO from CTD PMID:21969086
- Tnxb: ISO from CTD PMID:29379198
- Tpi1: ISO from CTD PMID:21517111
- Tpm1 (tropomyosin 1, alpha): ISO from CTD PMID:21517111
- Tpm2: ISO from CTD PMID:21517111
- Trp53: EXP from CTD PMID:16543248; ISO from CTD PMID:25151357; ISO PMID:28789369
- Txndc17: ISO from CTD PMID:21517111
- Tymp: ISO from CTD PMID:11641616
- Usp8 (ubiquitin specific peptidase 8): ISO from CTD PMID:35022897
- Wrap53: disease progression, ISO PMID:24626331
- Wwox: ISO from OMIM; ISO PMID:11956080; ISO from ClinVar PMID:16199547; 1 more
- Xpo1: ISO PMID:24898882 | exacerbates, ISO PMID:25148895
- Xrcc1: ISO from CTD PMID:16639733 | susceptibility, ISO PMID:25710005 | treatment, ISO PMID:27123143; ISO PMID:28356949
- Zcchc12: ISO from CTD PMID:30431698

Shown not to apply (4):
- Clptm1l : no association, ISO PMID:24386361
- Gstm1 : no association, ISO PMID:17916905
- Tert : no association, ISO PMID:25007268
- Xrcc1 : no association, ISO PMID:11400117
